GOCC_METHYLTRANSFERASE_COMPLEX
Homo sapiens, MSigDB 2026.2.Hs, GO cellular component

methyltransferase complex

Exact source: GO:0034708

Members (115):
RIOK1, RBBP5, EZH1, ASH2L, KMT2A, MTF2, PRMT5, METTL15, WDR77, SNRPB, KDM6A, COPRS, BOD1L1, PRDM4, MEN1, SARS1, SNRPD3, INO80C, SETD1A, PAXIP1, RNMT, LAS1L, CBX5, TRMT61B, MGA,
KMT2D, EZH2, BACC1, METTL4, TAF9, WDR82, ERH, WDR5, SENP3, MCRS1, RBBP4, ALKBH8, HDAC2, PHF1, PHF20, PHF19, METTL3, CHD8, TRMT61A, HCFC2, METTL5, KMT2C, NCOA6, KANSL1, CXXC1,
SNRPG, DPY30, SNRPD2, KAT8, SNRPE, TRIM37, HCFC1, ZC3H13, WTAP, TRMT112, RBFA, KDM6B, PELP1, CLNS1A, PRPF31, HEMK2, SETD1B, RCOR1, SIRT1, RNF2, DYDC1, TEX10, DYDC2, KMT2B, TAF4,
METTL1, JARID2, BUD23, PRMT1, TRMT11, TAF6, KDM1A, SNRPD1, HSD17B10, EPOP, EED, SUZ12, WDR4, METTL14, LCOR, AEBP2, THUMPD2, RBM15, VIRMA, HDAC9, TRMT6, TRMT10C, METTL6, ZNF335, RAMAC,
TAF1, CBLL1, UTY, E2F6, TAF7, RBM15B, SNRPF, RUVBL2, THUMPD3, BOD1, DNMT3L, RUVBL1, MAX, RBBP7, PAGR1
